# osteochondritis dissecans

Organism: Homo sapiens
Source: Harmonizome dataset DISEASES Text-mining Gene-Disease Association Evidence Scores
Set type: disease
Association: gene-disease associations from automated text-mining of biomedical literature
Measurement: association by text-mining

An ischemic bone disease that results_in necrosis located_in epiphysis. (Human Disease Ontology, DOID_84)

Genes (40):
ACAN, COL9A3, NOTCH1, COL9A1, COL9A2, MSLNL, TNR, BIN2, FBLN2, LAX1, CLCN2, FBLN1, COMP, BMP7, ACOT13, MATN3, MMP13, BMPR1A, UNG, BMP2, C5AR1, EPHA4, MCM8, MMP3, GH1,
TGFBR1, COL2A1, MTR, FBN1, CD59, IGF1, CD44, SMAD3, PRRC2A, TGFBR2, ITGAL, MMP2, GZMB, PTCH1, F9
